# CHL1-AS2

Organism: Homo sapiens
Source: Enrichr library lncHUB lncRNA Co-Expression
Set type: genes whose expression correlates most with the named gene across public RNA-seq samples
Resource: https://amp.pharm.mssm.edu/lnchub/

Genes (100):
- TSC22D4 (TSC22 domain family member 4)
- INCA1 (inhibitor of CDK, cyclin A1 interacting protein 1)
- MAP1LC3B (microtubule associated protein 1 light chain 3 beta)
- LIAT1 (ligand of ATE1)
- MORN4 (MORN repeat containing 4)
- FHL1 (four and a half LIM domains 1)
- PPT2 (palmitoyl-protein thioesterase 2)
- SIRT3 (sirtuin 3)
- C9orf50 (chromosome 9 open reading frame 50)
- IQCK (IQ motif containing K)
- KCP (kielin cysteine rich BMP regulator)
- FAM229B (family with sequence similarity 229 member B)
- CYB5D2 (cytochrome b5 domain containing 2)
- VPS37D (VPS37D subunit of ESCRT-I)
- TNFSF12 (TNF superfamily member 12)
- CHL1 (cell adhesion molecule L1 like)
- UBE2D4 (ubiquitin conjugating enzyme E2 D4)
- KCTD2 (potassium channel tetramerization domain containing 2)
- ATP6V1F (ATPase H+ transporting V1 subunit F)
- CRTAP (cartilage associated protein)
- TNFSF12-TNFSF13 (TNFSF12-TNFSF13 readthrough)
- METRN (meteorin, glial cell differentiation regulator)
- HOXA3 (homeobox A3)
- MOSPD3 (motile sperm domain containing 3)
- TPK1 (thiamin pyrophosphokinase 1)
- PJVK (pejvakin)
- SMARCD3 (SWI/SNF related BAF chromatin remodeling complex subunit D3)
- FLYWCH1 (FLYWCH-type zinc finger 1)
- POU3F3 (POU class 3 homeobox 3)
- VEGFB (vascular endothelial growth factor B)
- VPS9D1 (VPS9 domain containing 1)
- NIT2 (nitrilase family member 2)
- RCBTB2 (RCC1 and BTB domain containing protein 2)
- LNP1 (leukemia NUP98 fusion partner 1)
- ZNF843 (zinc finger protein 843)
- ARL2 (ARF like GTPase 2)
- CORO2B (coronin 2B)
- TNFSF13 (TNF superfamily member 13)
- RSPH14 (radial spoke head 14 homolog)
- SPMIP1 (sperm microtubule inner protein 1)
- PPT2-EGFL8 (PPT2-EGFL8 readthrough (NMD candidate))
- NICN1 (nicolin 1, tubulin polyglutamylase complex subunit)
- TK2 (thymidine kinase 2)
- MITF (melanocyte inducing transcription factor)
- SOX10 (SRY-box transcription factor 10)
- SIRPA (signal regulatory protein alpha)
- CYREN (cell cycle regulator of NHEJ)
- ZDHHC4 (zDHHC palmitoyltransferase 4)
- ZNF862 (zinc finger protein 862)
- COQ9 (coenzyme Q9)
- GALNT11 (polypeptide N-acetylgalactosaminyltransferase 11)
- SLC27A1 (solute carrier family 27 member 1)
- COG8 (component of oligomeric golgi complex 8)
- GNG7 (G protein subunit gamma 7)
- KAZN (kazrin, periplakin interacting protein)
- RGS12 (regulator of G protein signaling 12)
- AGK (acylglycerol kinase)
- SLC25A23 (solute carrier family 25 member 23)
- C16orf86 (chromosome 16 open reading frame 86)
- SOSTDC1 (sclerostin domain containing 1)
- TMEM169 (transmembrane protein 169)
- PDF (peptide deformylase, mitochondrial)
- FMC1 (formation of mitochondrial complex V assembly factor 1)
- HSD11B1L (hydroxysteroid 11-beta dehydrogenase 1 like)
- VPS4A (vacuolar protein sorting 4 homolog A)
- HNF1B (HNF1 homeobox B)
- WIPI2 (WD repeat domain, phosphoinositide interacting 2)
- IGSF11 (immunoglobulin superfamily member 11)
- GATB (glutamyl-tRNA amidotransferase subunit B)
- BAP1 (BRCA1 associated deubiquitinase 1)
- SLC25A11 (solute carrier family 25 member 11)
- SCHIP1 (schwannomin interacting protein 1)
- TMEM139 (transmembrane protein 139)
- ATP6V0A1 (ATPase H+ transporting V0 subunit a1)
- DYNC2LI1 (dynein cytoplasmic 2 light intermediate chain 1)
- IP6K1 (inositol hexakisphosphate kinase 1)
- WDR91 (WD repeat domain 91)
- AGPAT1 (1-acylglycerol-3-phosphate O-acyltransferase 1)
- ST3GAL6 (ST3 beta-galactoside alpha-2,3-sialyltransferase 6)
- MYEF2 (myelin expression factor 2)
- ITGB8 (integrin subunit beta 8)
- ENKD1 (enkurin domain containing 1)
- S100B (S100 calcium binding protein B)
- CASTOR3P (CASTOR family member 3, pseudogene)
- CRYAB (crystallin alpha B)
- SLC2A11 (solute carrier family 2 member 11)
- SDC3 (syndecan 3)
- METTL9 (methyltransferase 9, His-X-His N1(pi)-histidine)
- CDIP1 (cell death inducing p53 target 1)
- CCDC198 (coiled-coil domain containing 198)
- CCDC106 (coiled-coil domain containing 106)
- PLEKHH2 (pleckstrin homology, MyTH4 and FERM domain containing H2)
- C12orf76 (chromosome 12 open reading frame 76)
- SH2B1 (SH2B adaptor protein 1)
- CREB5 (cAMP responsive element binding protein 5)
- MTFR1L (mitochondrial fission regulator 1 like)
- IQCJ-SCHIP1 (IQCJ-SCHIP1 readthrough)
- BIN1 (bridging integrator 1)
- PARP3 (poly(ADP-ribose) polymerase family member 3)
- LYG1 (lysozyme g1)
